# type I interferon binding (GO:0019962)

Organism: Mus musculus
Source: miEAA, GO Annotations indirect mature

microRNAs (31):
- mmu-let-7a-5p
- mmu-let-7b-5p
- mmu-let-7c-5p
- mmu-let-7d-5p
- mmu-let-7e-5p
- mmu-let-7f-5p
- mmu-let-7g-5p
- mmu-let-7i-5p
- mmu-miR-10a-5p
- mmu-miR-10b-5p
- mmu-miR-1953
- mmu-miR-1961
- mmu-miR-202-3p
- mmu-miR-24-3p
- mmu-miR-29a-3p
- mmu-miR-3082-5p
- mmu-miR-3097-3p
- mmu-miR-3100-5p
- mmu-miR-3104-5p
- mmu-miR-329-3p
- mmu-miR-339-5p
- mmu-miR-350-3p
- mmu-miR-362-3p
- mmu-miR-450b-3p
- mmu-miR-5135
- mmu-miR-665-3p
- mmu-miR-695
- mmu-miR-697
- mmu-miR-706
- mmu-miR-717
- mmu-miR-98-5p
